Organism: Mus musculus
Source: Alliance of Genome Resources disease annotations
Evidence codes: IEA electronic annotation

Associated genes (5):
- Il10 (interleukin 10): implicated via orthology, IEA based on IL10 (Hsa)
- Mthfr (methylenetetrahydrofolate reductase): implicated via orthology, IEA based on MTHFR (Hsa)
- Hspd1 (heat shock protein 1 (chaperonin)): marker via orthology, IEA based on HSPD1 (Hsa)
- Tgfb1 (transforming growth factor, beta 1): implicated via orthology, IEA based on TGFB1 (Hsa)
- Hfe (homeostatic iron regulator): implicated via orthology, IEA based on HFE (Hsa)

Disease: aphthous stomatitis
A stomatitis characterized by the repeated formation of benign and non-contagious mouth ulcers.
Identifier: DOID:9663
Synonyms: aphtha; Aphthae; Aphthous Ulcer; aphthous ulceration; Aphthous Ulcers; Canker Sore
Parent terms: is a stomatitis
